Organism: Drosophila melanogaster
Source: Gene Ontology annotations
Aspect: cellular component
Evidence codes: IBA biological aspect of ancestor; IMP mutant phenotype

Genes annotated directly (14):
- VhaAC39-1 (Vacuolar H[+] ATPase AC39 subunit 1): part of, IMP PMID:15855386; IBA
- VhaAC39-2 (Vacuolar H[+] ATPase AC39 subunit 2): part of, IBA
- Vha44 (Vacuolar H[+] ATPase 44kD subunit): part of, IMP PMID:15855386
- Vha36-1 (Vacuolar H[+] ATPase 36kD subunit 1): part of, IMP PMID:15855386
- VhaSFD (Vacuolar H[+]-ATPase SFD subunit): part of, IMP PMID:15855386
- VhaM9.7-b (Vacuolar H[+] ATPase M9.7 subunit b): part of, IMP PMID:15855386
- Vha26 (Vacuolar H[+]-ATPase 26kD subunit): part of, IMP PMID:15855386
- Vha13 (Vacuolar H[+] ATPase 13kD subunit): part of, IMP PMID:15855386
- Vha55 (Vacuolar H[+]-ATPase 55kD subunit): part of, IMP PMID:15855386
- Vha100-2 (Vacuolar H[+] ATPase 100kD subunit 2): part of, IMP PMID:15855386
- Vha16-1 (Vacuolar H[+] ATPase 16kD subunit 1): part of, IMP PMID:15855386
- Vha14-1 (Vacuolar H[+] ATPase 14kD subunit 1): part of, IMP PMID:15855386
- VhaPPA1-1 (Vacuolar H[+] ATPase PPA1 subunit 1): part of, IMP PMID:15855386
- Vha68-2 (Vacuolar H[+] ATPase 68 kDa subunit 2): part of, IMP PMID:15855386

GO term: plasma membrane proton-transporting V-type ATPase complex
A proton-transporting two-sector ATPase complex found in the plasma membrane.
Identifier: GO:0033181
Synonyms: plasma membrane hydrogen ion-transporting ATPase
Parent terms: is a proton-transporting V-type ATPase complex; is a plasma membrane protein complex
